H3K27ac H1-hESC hg19
Homo sapiens, Enrichr library ENCODE Histone Modifications 2015

Set type: genes marked by a histone modification in a cell type, from ChIP-seq
Resource: http://genome.ucsc.edu/ENCODE/downloads.html

Genes (1999):
AAAS, AACS, AASDH, ABCA7, ABCB6, ABCB7, ABCC5, ABCD3, ABCF3, ABHD13, ABHD18, ABHD5, ABI2, ACAD9, ACADM, ACBD3, ACCS, ACLY, ACOX1, ACP2, ACSS3, ACTR10, ACTR3, ACTR5, ACY1,
ADAM17, ADAM28, ADAMTS16, ADIPOR2, ADO, ADPRH, ADPRM, ADSS2, AFG3L2, AGL, AGO3, AGPS, AGRN, AGTPBP1, AHCYL2, AHR, AIFM1, AIMP2, AK9, AKAP13, AKAP7, AKTIP, ALDH4A1, ALDOA, ALG11,
ALG14, ALS2, ANAPC1, ANAPC16, ANAPC2, ANAPC7, ANKK1, ANKLE2, ANKRA2, ANKRD11, ANKRD12, ANKRD17, ANKRD18B, ANKRD37, ANKZF1, ANXA4, ANXA7, AOX1, AP1AR, AP1M1, AP2B1, AP4B1, AP5M1, APBB3, APIP,
APMAP, APOBEC3C, APOL2, APOM, APTX, AREL1, ARFGAP2, ARHGAP11A, ARHGAP26, ARHGEF19, ARID4B, ARIH2, ARK2N, ARL15, ARL2, ARL2-SNX15, ARL4D, ARL6IP1, ARMC6, ARMC7, ARMC9, ARMCX3, ARMCX4, ARNT2, ARSI,
ASAH2B, ASB1, ASB13, ASB16, ASCC3, ASPH, ASXL1, ATAD1, ATAD2B, ATF1, ATF4, ATF7, ATG10, ATG16L2, ATG3, ATG4B, ATG4C, ATL2, ATP10D, ATP13A1, ATP5MC1, ATP6V1E1, ATP6V1G1, ATPAF1, ATXN2,
AURKA, B3GALNT2, B4GALT4, BAD, BAIAP2L2, BBS1, BBS10, BBS4, BCAS1, BCAS2, BCAS3, BCKDHA, BCL2L11, BCL2L13, BCL2L2, BCL2L2-PABPN1, BCL6, BCL7B, BET1, BICD2, BICDL3P, BICRAL, BIRC2, BLCAP, BLM,
BLTP2, BMAL2, BMPR1A, BOD1L1, BPGM, BPHL, BRAP, BROX, BRPF1, BRPF3, BTBD10, BTBD7, BTD, BTN2A1, BZW2, C11ORF48, C11orf52, C11orf58, C11orf71, C12orf42, C15orf40, C16orf46, C1GALT1, C1orf21, C1orf54,
C1orf94, C22orf15, C2orf68, C3orf38, C5orf22, C5orf34, C6orf52, C9orf78, CAB39L, CACTIN, CAGE1, CAHM, CALCRL, CALM1, CALM2, CAMSAP2, CANX, CAPNS1, CAPRIN2, CAPS2, CAPZA1, CAPZB, CARMN, CASC2, CASK,
CASP9, CAT, CBLB, CBLL1, CC2D2B, CCDC106, CCDC159, CCDC167, CCDC174, CCDC24, CCDC28A, CCDC32, CCDC40, CCDC43, CCDC66, CCDC7, CCDC77, CCN2, CCNG2, CCNT2, CCPG1, CCR8, CCS, CCT6A2P, CCT6B,
CCT7, CD164, CD24, CD2BP2, CD320, CD74, CD99L2, CDC123, CDC14B, CDC26, CDC37, CDC42SE1, CDCA4, CDCA7, CDCA7L, CDH9, CDHR3, CDIN1, CDK11A, CDK11B, CDK13, CDK16, CDK7, CDKN1B, CDKN2AIP,
CDR2, CDS1, CEBPG, CEBPZ, CENATAC, CENPH, CENPL, CENPP, CENPQ, CEP120, CEP44, CEP55, CEP57L1, CEP83, CETN3, CFAP20DC, CFAP298, CFAP44, CFAP68, CFAP90, CFP, CGGBP1, CHCHD1, CHCHD5, CHD6,
CHD8, CHD9, CHERP, CHMP1B, CHN1, CHPF, CHRNA10, CHSY1, CIAPIN1, CIMIP5, CIPC, CIZ1, CKS2, CLASP1, CLCN3, CLCN4, CLCN7, CLDN15, CLDN23, CLGN, CLHC1, CLN3, CLNS1A, CLPB, CMKLR2,
CMSS1, CMTR1, CNKSR1, CNNM2, CNOT1, CNOT10, CNOT11, CNOT4, CNOT9, CNST, COA1, COA5, COA6, COG2, COG8, COL26A1, COL6A4P1, COMMD6, COMMD8, COPB1, COPB2, COPG1, COPS3, COPS8, COQ9,
CORO1B, COX11, COX7A2, CPEB3, CPSF1, CPSF7, CRACR2B, CREB3L4, CREBL2, CRKL, CRYBB2P1, CRYZ, CS, CSNK1G1, CSTF1, CTAGE7P, CTBP1-DT, CTDNEP1, CTDP1, CTF1, CTH, CTNS, CTSA, CTTNBP2NL, CUL2,
CUTA, CWC15, CWC25, CXorf38, CYB5D1, CYB5R3, CYCS, CYP4V2, CZIB, DARS1, DARS2, DAZAP2, DBI, DCAF12, DCAF15, DCBLD2, DCK, DCP1A, DCP2, DCTN3, DCTPP1, DDX12P, DDX19B, DDX41, DDX50,
DEDD, DELE1, DENND11, DENND1A, DENND2C, DEPDC1, DERL3, DHDDS, DHTKD1, DHX35, DHX38, DIDO1, DIMT1, DIRAS2, DIS3L2, DISP1, DIXDC1, DKC1, DKK3, DLST, DMAC2L, DNAH12, DNAH7, DNAJA1, DNAJA3,
DNAJB2, DNAJB9, DNAJC10, DNAJC17, DNAJC28, DNAJC4, DNAL1, DNTTIP2, DOCK3, DOCK4, DOCK8, DOLK, DONSON, DPAGT1, DPH5, DPM1, DPY19L4, DR1, DSG2, DSTYK, DTWD1, DTYMK, DUSP1, DUSP6, DVL2,
DVL3, DYNC1LI1, DYNC2I1, DYNC2I2, DYNLRB2, DZANK1, DZIP3, E2F2, E2F5, EBAG9, EBI3, EBPL, ECE1, EDC3, EDF1, EED, EFCAB10, EFCAB13, EFR3A, EHMT1, EID1, EIF1AX, EIF1B, EIF2B4, EIF2S3,
EIF3B, EIF3D, EIF3F, EIF3K, EIF3L, EIF4A3, EIF4G3, EIF5A, EIPR1, ELF1, ELMO3, ELP2, ELP4, ELP5, ELP6, EME1, EML4, EMSY, ENDOV, ENKUR, ENSA, ENTPD6, ENTR1, ENTREP3, EOGT,
EPG5, EPHB4, EPHX2, EPS8, ERC1, ERCC3, ERCC4, ERCC6L, ERCC6L2, ERCC8, ERG28, ERGIC1, ERH, ERLIN1, ERP44, ESPNL, ESYT2, ETV3, EXOC3, EXOC3-AS1, EXOC5, EXOC7, EXOC8, EXOSC2, EXOSC8,
EXOSC9, EXPH5, EZH2, FABP6, FAHD1, FAHD2A, FAM110A, FAM114A2, FAM117B, FAM120A2P, FAM135A, FAM13A, FAM149B1, FAM161B, FAM174B, FAM227B, FAM47E-STBD1, FAM76A, FAM8A1, FAM91A1, FAN1, FANCB, FANCD2, FARP1, FARSA,
FASTKD4, FAXDC2, FBL, FBXL17, FBXL18, FBXL19-AS1, FBXL20, FBXL3, FBXL6, FBXO10, FBXO16, FBXO22, FBXO30, FBXO33, FBXO4, FBXO40, FBXO42, FBXW2, FCSK, FDX2, FEN1, FER1L5, FGD6, FGF14-IT1, FGF19,
FGFBP2, FGFR1OP2, FGFR4, FIG4, FKBP11, FKBP14, FKBP3, FLAD1, FLJ30679, FLJ33065, FLOT2, FLT3, FMNL3, FNBP4, FNDC3A, FNTA, FOXO3, FOXP1, FOXRED2, FRA10AC1, FRAT1, FRMD6-AS1, FSAF1, FTH1, FTL,
FTSJ1, FUNDC1, FUT2BP, G2E3, G6PC3, GABPB2, GALNT11, GARIN5A, GARRE1, GAS1, GATB, GATC, GATD1, GATD3, GCAT, GCC2, GCDH, GCH1, GCLM, GDI1, GFM2, GGA1, GGACT, GGCT, GIPC2,
GIT2, GLA, GLG1, GLMN, GLOD4, GLT8D2, GLYCTK, GLYR1, GMIP, GMPR2, GNB1, GNB4, GNG4, GNPAT, GNPNAT1, GNPTG, GNS, GOLGA1, GOLGA2, GOLGA5, GOLGB1, GOLM2, GON4L, GOPC, GOSR2,
GOT1, GPALPP1, GPAT4, GPATCH4, GPATCH8, GPKOW, GPRASP3, GPS2, GRB14, GRIP1, GRIPAP1, GSS, GSTCD, GSTO1, GSTT1, GTF2B, GTF2H5, GTF3C1, GTPBP2, GTPBP4, GUCY1B2, GUSB, GYS1, H2AC15, H2AC20,
H2AC25, H2AZ2, H2BC13, H2BC18, H2BC4, H4C3, HACD1, HARS2, HASPIN, HAUS2, HAX1, HBP1, HDAC10, HDIP1, HEATR1, HELQ, HEMK1, HERC1, HERPUD2, HEXA, HEXA-AS1, HIF3A, HIGD2B, HINT2, HIPK1,
HIPK3, HIRA, HLA-E, HLCS, HMG20A, HMGB1, HMGB2, HMGN4, HMSD, HNRNPA0, HNRNPA3, HNRNPR, HNRNPUL2, HNRNPUL2-BSCL2, HOMEZ, HPS5, HSP90AA1, HSP90B1, HSPA14, HSPA1L, HSPA5, HSPB8, HSPBP1, HTR3A, HTR7,
HTT, HTT-AS, HYOU1, HYPK, IDH3B, IDO2, IER3, IFITM3, IFNAR1, IFT122, IFT172, IFT38, IFT43, IFT70B, IFT88, IGHMBP2, IKBIP, IL1A, IL6ST, ILF2, IMP3, ING1, ING3, ING4, INHA,
INTS13, INTS15, INTS3, INTS8, INTU, IP6K1, IPO13, IRF1, IRF2BP2, IRF6, ISG15, ISG20, IST1, ITFG1, ITGAV, ITGB1, ITGB3BP, ITLN2, ITPA, ITSN1, ITSN2, IZUMO1, JARID2, JKAMP, JMJD6,
JOSD2, JPX, JUN, KANSL3, KAT6B, KAT8, KBTBD2, KBTBD4, KBTBD6, KCMF1, KCTD10, KCTD8, KDF1, KDM2A, KDM4C, KDM4D, KDSR, KHDC4, KIAA0319, KIAA1586, KICS2, KIDINS220, KIF11, KIF18A, KIF20B,
KIF5A, KLHDC4, KLHL2, KLHL21, KLHL42, KMT2D, KNL1, KPNB1, KPTN, KRIT1, KRTAP10-7, L3HYPDH, LAGE3, LAMB2, LAMP1, LAMTOR3, LAP3, LARP1, LARS1, LCA5, LDHC, LENG9, LEO1, LETMD1, LIG4,
LIN7C, LINC00265, LINC00526, LINC00862, LINC00955, LINC02872, LIPT2, LLPH, LOC100128252, LOC100129427, LOC100129662, LOC100130386, LOC100130557, LOC100130581, LOC100131067, LOC100131564, LOC100133957, LOC100134229, LOC100287765, LOC100288069, LOC100288846, LOC100294362, LOC100505648, LOC100505666, LOC100505681,
LOC100505687, LOC100505839, LOC100505894, LOC100506046, LOC100506233, LOC100506548, LOC100506668, LOC100506714, LOC100506874, LOC100506930, LOC100506963, LOC100507156, LOC100507173, LOC100507240, LOC100507564, LOC100507634, LOC100616668, LOC144486, LOC148189, LOC148413, LOC202781, LOC283299, LOC283481, LOC284385, LOC285033,
LOC285074, LOC339290, LOC375190, LOC386758, LOC400604, LOC401397, LOC440117, LOC440335, LOC550643, LOC642846, LOC643770, LOC644145, LOC645212, LOC645513, LOC646762, LOC647323, LOC728024, LOC728752, LOC729852, LOXL2, LPAR2, LPAR4, LPCAT3, LPP, LRBA,
LRIF1, LRRC23, LRRC40, LRRC41, LRRC47, LRRC57, LRRC73, LRRC8B, LRRFIP2, LSM1, LSM3, LSMEM1, LTAP1, LYAR, LYRM2, LYSET, LZTS3, MACF1, MAD2L1, MAGOH, MAGT1, MAMSTR, MAN2B2, MANBA, MANF,
MAP2K2, MAP3K11, MAP3K13, MAP3K14, MAP3K6, MAP3K7, MAP4K3, MAPK7, MARCHF3, MARCHF5, MARCHF8, MARF1, MARK2, MARS2, MAST2, MASTL, MATCAP1, MATCAP2, MAU2, MBD2, MBNL2, MCCC2, MCFD2, MCMBP, MCRS1,
MCUB, MDK, MDM4, MDN1, MED10, MED13, MED16, MED23, MED24, MED6, MED8, MEF2A, MEIG1, MEMO1, MET, METTL1, METTL14, METTL23, METTL2A, METTL4, METTL5, MFAP3, MGC72080, MICOS10, MICOS10-NBL1,
MICU3, MIOS, MIPOL1, MIR1234, MIR1250, MIR142, MIR146A, MIR1908, MIR1915, MIR3151, MIR3173, MIR3177, MIR320A, MIR320B2, MIR3652, MIR3654, MIR423, MIR4288, MIR4453HG, MIR4460, MIR4492, MIR4521, MIR4665, MIR4741, MIR4787,
MIR484, MIR504, MIR554, MIR577, MIR647, MIR933, MLLT11, MLX, MLYCD, MMAA, MMP14, MMS22L, MMUT, MOAP1, MOB2, MOB3A, MOGS, MON1B, MORN1, MPDU1, MPHOSPH10, MPP2, MPV17, MPV17L2, MPZL3,
MRM1, MRM3, MRPL1, MRPL20, MRPL21, MRPL27, MRPL37, MRPL38, MRPL46, MRPL52, MRPL58, MRPL9, MRPS11, MRPS12, MRPS21, MRPS26, MRPS27, MRTFA, MRTFB, MSGN1, MSH2, MSH3, MSH4, MTARC1, MTARC2,
MTCL3, MTF1, MTG2, MTHFS, MTHFSD, MTIF2, MTMR10, MTMR2, MTMR7, MTRF1L, MYD88, MYH7B, MYL12B, MYNN, MYO1D, MYO6, MZT1, N4BP2, N4BP2L2, NAA38, NAA50, NAP1L2, NAT10, NBR2, NCAPG,
NCBP2, NCLN, NCSTN, NDC80, NDE1, NDST2, NDUFA2, NDUFA5, NDUFAF6, NDUFAF7, NDUFAF8, NDUFB5, NDUFB6, NDUFB8, NDUFS3, NDUFS7, NECAP2, NEK9, NEMP2, NEO1, NEURL2, NFIA, NFKBIZ, NHLRC2, NHSL1,
NHSL2, NIN, NIPSNAP3B, NIT1, NKTR, NLRP12, NMB, NME6, NMNAT1, NMRAL1, NMRK2, NMT1, NOA1, NOAZFP, NOCT, NOL11, NOL7, NOL8, NOP10, NOP16, NOP2, NOSIP, NOVA1, NPM3, NPRL2,
NPY1R, NR1H2, NRBP1, NRN1L, NRP2, NRROS, NSA2, NSL1, NSMCE3, NT5M, NTPCR, NUBPL, NUCB1, NUDCD3, NUDT18, NUDT9, NUMBL, NUP133, NUP160, NUP188, NUP214, NUP43, NUP50, NUP62, NVL,
OCEL1, OCRL, ODAD4, OFD1, OGA, OGFOD1, OGFOD2, OGG1, OIP5, OLA1, OLFML3, OPCML, ORC1, ORC3, ORC5, ORC6, ORMDL1, OSBP, OSBPL1A, OTUD6B, OXNAD1, P2RY8, PAF1, PAH, PAICS,
PAK1IP1, PAM, PANK3, PANK4, PARK7, PARP2, PARPBP, PATJ, PBK, PC, PCBD2, PCBP1-AS1, PCCA, PCDHB15, PCDHB3, PCDHGA10, PCDHGC3, PCGF1, PCIF1, PCNA-AS1, PCNP, PDAP1, PDCD11, PDCD4, PDCD6,
PDCD7, PDGFD, PDHA1, PDSS1, PDXDC1, PDXP, PDZD8, PDZRN3, PELI2, PEX1, PEX13, PEX14, PEX39, PFDN1, PFDN2, PFKFB2, PGAM5, PGAP1, PGGT1B, PHAF1, PHF14, PHF5A, PHF6, PHLPP1, PHOSPHO2,
PHOSPHO2-KLHL23, PI4K2A, PI4K2B, PI4KB, PIERCE2, PIGC, PIK3CA, PIK3R3, PILRB, PIM3, PIN4, PINX1, PIP4K2B, PIP4P1, PIPOX, PIR, PLAUR, PLEKHB1, PLGRKT, PLIN2, PLOD3, PLPBP, PLPP1, PLPP5, PLRG1,
PLXDC2, PMPCA, PMS2, PNMA8A, PNPLA5, PNRC2, PODNL1, POGLUT1, POLA1, POLA2, POLD1, POLE2, POLQ, POLR1A, POLR1C, POLR1H, POLR3A, POLR3C, POLR3D, POP4, POP7, POU2F3, PPCS, PPIF, PPM1B,
PPM1G, PPME1, PPOX, PPP1CC, PPP1R14B, PPP2R1B, PPP2R5A, PPP4R3B, PPP4R4, PPP6C, PPP6R3, PPWD1, PRCC, PRDM10-DT, PRDM15, PRDM4, PREB, PRH1-PRR4, PRICKLE2, PRKAG1, PRKRIP1, PRMT7, PRMT9, PRORSD1P, PROS1,
PROSER1, PRPF38A, PRPF4, PRRT1, PSAT1, PSENEN, PSMA5, PSMC4, PSMD3, PSMD5, PSME3, PTAFR, PTCD2, PTCD3, PTDSS1, PTGFRN, PTOV1, PTPDC1, PTPN1, PTPN21, PTPRZ1, PTRH2, PTS, PURB, PXMP2,
QARS, QPCTL, QTMAN, QTRT2, RAB18, RAB19, RAB25, RAB28, RAB2B, RAB33B, RAB40C, RAB4B, RAB4B-EGLN2, RAB5A, RABEP2, RABEPK, RABGEF1, RAD17, RAD51, RAD51AP1, RAD52, RAD54B, RAD54L, RAET1K, RALY,
RANBP10, RANBP2, RANGAP1, RANGRF, RAP1A, RAPGEF2, RARS2, RASA2, RAVER2, RBBP4, RBBP5, RBIS, RBM23, RBM25, RBM34, RBM39, RBM4B, RCE1, RCHY1, RCL1, RECQL, RECQL4, REL, RELCH, RESF1,
REXO1, RFK, RFX1, RFXANK, RFXAP, RGS5, RHOA, RHOV, RIBC2, RIC1, RIC8B, RING1, RIOK2, RIPK2, RMDN3, RNASEH1, RNASEH1-DT, RNASEH2A, RNASEK, RNASEK-C17orf49, RNF121, RNF135, RNF139, RNF169, RNF170,
RNF175, RNF19B, RNF20, RNF215, RNF25, RNF34, RNF4, RNF43, RNFT2, RNMT, RNU11, ROGDI, RPA1, RPAP2, RPF2, RPL14, RPL22, RPL36AL, RPL7, RPL7L1, RPN2, RPP30, RPRD1A, RPRD1B, RPRD2,
RPS13, RPS21, RPS26, RPS6KB1, RPS6KC1, RPUSD4, RRM2, RRN3, RRP15, RRP7A, RRP7BP, RSPRY1, RSRC2, RTF2, RTRAF, RTTN, RUFY1, RUSF1, S100A13, SACS, SANBR, SAP18, SAP30BP, SART1, SASH1,
SAYSD1, SBF2, SCAF8, SCAMP1, SCAND3, SCARB2, SCFD1, SCG3, SCO1, SCYL3, SDCBP, SDHAP3, SDHC, SEC11C, SEC16A, SEC23A, SEC24A, SEC31A, SECISBP2, SELENOW, SENP5, SEPHS2, SEPTIN12, SERAC1, SERF2,
SERTAD2, SETD2, SETD4, SF3A2, SFSWAP, SGF29, SGK3, SGO1, SGSM3, SH2B1, SH3D19, SHARPIN, SHPRH, SIN3A, SIPA1, SIRAL1, SIRT1, SIRT5, SIX4, SKA3, SKAP2, SKIC3, SKP1, SKP2, SLAIN1,
SLC20A1, SLC22A15, SLC25A10, SLC25A11, SLC25A18, SLC25A4, SLC25A5-AS1, SLC26A6, SLC29A2, SLC2A11, SLC30A6, SLC30A9, SLC31A1, SLC33A1, SLC35B3, SLC35E2B, SLC35E4, SLC35G2, SLC38A6, SLC39A1, SLC39A11, SLC44A1, SLC50A1, SLC52A2, SLC5A6,
SLC6A6, SLC71A2, SLC75A1, SLC7A3, SLC7A6OS, SLC9B1, SLF2, SLU7, SLX9, SMAD2, SMAP1, SMARCC2, SMARCD1, SMC3, SMC5, SMCHD1, SMDT1, SMG7-AS1, SMG9, SMIM15, SMO, SMURF1, SMURF2, SMYD4, SNAI3-AS1,
SNAP23, SNAPC1, SNAPC3, SNF8, SNHG1, SNHG5, SNORA24, SNORA3B, SNORD100, SNORD29, SNORD35B, SNORD36B, SNORD38B, SNORD55, SNORD58B, SNORD60, SNORD64, SNRNP200, SNRNP40, SNRPA, SNRPB2, SNTB2, SNX13, SNX14, SNX16,
SNX17, SNX21, SNX3, SNX5, SNX6, SOD2, SOX5, SP2, SPAG16, SPAG4, SPATA2, SPATA24, SPATA7, SPATS2, SPCS1, SPCS3, SPEF1, SPEM1, SPG7, SPI1, SPIN2A, SPIN3, SPMIP4, SPRY2, SPTSSA,
SPTSSB, SPTY2D1, SQLE, SREBF2, SREK1IP1, SRP72, SRPK2, SRRM4, SRSF10, SRSF11, SS18, SS18L2, SSNA1, SSX2IP, ST3GAL3, ST7L, STAG3L4, STAM, STARD3, STARD4, STARD7, STAT6, STK11, STK16, STK36,
STK39, STMP1, STRADB, STRIP2, STX12, STX18, SUCLA2, SUCO, SUGP2, SUGT1P3, SUMO1, SUMO3, SUPT3H, SUPT4H1, SUPT5H, SUPT6H, SUPV3L1, SVIL, SYAP1, SYCP2L, SYNRG, SYPL1, TAF1, TAF10, TAF12,
TAF13, TAF15, TAF1A, TAF2, TAF4, TARS2, TATDN3, TBC1D19, TBC1D22A, TBC1D4, TBC1D7, TBK1, TBL1X, TBL3, TCAIM, TCF25, TCP11L2, TCTA, TDG, TDP2, TDRKH, TEC, TECPR1, TEKTIP1, TELO2,
TENT2, TENT4B, TERF1, TEX30, TFAM, TFIP11, TGS1, THADA, THAP10, THAP5, THAP6, THAP7-AS1, THOC1, THRAP3, THUMPD3, TIAL1, TIGAR, TIGD7, TIMM13, TIMM17A, TIMM22, TIMM44, TIMM8A, TIMM9, TIMMDC1,
TIPIN, TIPRL, TJP2, TLCD3A, TM2D3, TM9SF1, TMA7, TMED1, TMED10, TMED9, TMEM109, TMEM126A, TMEM126B, TMEM131, TMEM134, TMEM135, TMEM138, TMEM14B, TMEM161B, TMEM164, TMEM179B, TMEM18, TMEM183A, TMEM183BP, TMEM186,
TMEM192, TMEM219, TMEM223, TMEM230, TMEM253, TMEM260, TMEM39A, TMEM39B, TMEM41B, TMEM44, TMEM53, TMF1, TMPRSS12, TMSB4X, TMTC2, TMUB2, TMX2, TMX2-CTNND1, TNKS2, TNRC6A, TNRC6B, TNS2, TOGARAM1, TOM1L1, TOMM6,
TOP3A, TOR1A, TOR1AIP2, TP53BP1, TP53BP2, TP53TG5, TPK1, TPT1, TRABD2A, TRAP1, TRAPPC2, TRAPPC6B, TRAPPC8, TRIAP1, TRIM14, TRIM21, TRIM28, TRIM37, TRIM41, TRIM9, TRIP12, TRMT5, TRMT61B, TRPC4AP, TRPS1,
TRUB2, TSEN15, TSEN2, TSEN34, TSLIG2, TSPAN12, TSPAN31, TSPYL2, TSPYL4, TSR3, TTC21B, TTC27, TTC28-AS1, TTC31, TTC8, TTK, TTLL5, TUBA4B, TUBB2A, TUBB2B, TUBD1, TUBGCP4, TUBGCP5, TULP3, TVP23B,
TWSG1, TXN2, TXNIP, TYW2, TYW5, U2AF1L4, UAP1, UBAC2-AS1, UBALD1, UBE2A, UBE2D1, UBE2E2, UBE2E3, UBE2Q2P1, UBE2W, UBE2Z, UBE3A, UBL5, UBLCP1, UBP1, UBTD2, UBXN1, UBXN2A, UBXN8, UEVLD,
UFSP2, UGCG, UGDH, UGGT2, UGT3A2, UHRF2, ULK1, ULK3, UNC119B, UNC13B, UNC50, UPF3A, UPF3B, UQCC1, UQCC3, UQCR10, UQCRC1, UQCRC2, USF3, USO1, USP19, USP20, USP21, USP24, USP32,
USP45, USP51, USP53, USP8, UTP14A, UTP3, VAMP4, VASP, VCAN, VCP, VCPIP1, VDAC3, VMA21, VMP1, VPS13A, VPS26A, VPS39, VPS45, VPS51, VPS9D1, VTA1, VWA1, VWA3A, VWA8, WARS2,
WASH2P, WASHC4, WBP11, WDCP, WDFY3, WDPCP, WDR20, WDR24, WDR33, WDR45, WDR48, WDR53, WDR54, WDR75, WDR83OS, WDR89, WWTR1-AS1, XPC, XPO5, XPO7, XRN1, XRN2, XXYLT1, YAE1, YES1,
YIF1A, YIPF3, YIPF6, YLPM1, YPEL3, YTHDF3, ZBED8, ZBTB35, ZBTB4, ZBTB44, ZBTB45, ZBTB49, ZC2HC1A, ZC3HAV1, ZCCHC7, ZCCHC9, ZDHHC20, ZDHHC21, ZDHHC24, ZDHHC7, ZFAND3, ZFC3H1, ZFP37, ZFPL1, ZFYVE16,
ZKSCAN7, ZMAT2, ZMPSTE24, ZMYM4, ZNF10, ZNF133, ZNF135, ZNF14, ZNF182, ZNF2, ZNF207, ZNF215, ZNF24, ZNF252P, ZNF260, ZNF264, ZNF266, ZNF271P, ZNF276, ZNF300, ZNF304, ZNF318, ZNF335, ZNF337, ZNF350,
ZNF420, ZNF426, ZNF438, ZNF442, ZNF444, ZNF451, ZNF460, ZNF461, ZNF470, ZNF473, ZNF474, ZNF484, ZNF501, ZNF510, ZNF513, ZNF525, ZNF543, ZNF557, ZNF559-ZNF177, ZNF565, ZNF566, ZNF57, ZNF575, ZNF582, ZNF614,
ZNF620, ZNF621, ZNF629, ZNF653, ZNF677, ZNF687, ZNF691, ZNF701, ZNF717, ZNF718, ZNF740, ZNF749, ZNF75A, ZNF764, ZNF771, ZNF775, ZNF777, ZNF784, ZNF789, ZNF805, ZNF816, ZNF816-ZNF321P, ZNF829, ZNF830, ZNF839,
ZNF841, ZNF875, ZNF879, ZNF883, ZNG1C, ZNG1E, ZNHIT1, ZNRF1, ZPR1, ZRANB3, ZRSR2, ZSCAN1, ZSCAN10, ZSCAN12, ZSCAN16, ZSCAN21, ZSCAN22, ZSCAN25, ZSCAN30, ZSCAN32, ZSWIM4, ZSWIM7, ZSWIM8, ZYX
